Organism: Rattus norvegicus
Source: Rat Genome Database disease ontology annotations
Evidence codes: ISO sequence orthology; ISS sequence or structural similarity

Genes annotated directly (1):
- Dnaaf11 (dynein axonemal assembly factor 11): ISO from OMIM; ISO from ClinVar PMID:16199547; ISS from MouseDO

Disease: primary ciliary dyskinesia 19
A primary ciliary dyskinesia that is characterized by autosomal recessive inheritance with outer and inner dynein arm defect, chronic sinopulmonary infections, asthenospermia, and immotile cilia and has material basis in homozygous mutation in the LRRC6 gene on chromosome 8q24.
Identifier: DOID:0110608
Synonyms: CILD19; DNAAF11-RELATED CONDITION; primary ciliary dyskinesia 19 with or without situs inversus
Parent terms: is a primary ciliary dyskinesia
